Organism: Mus musculus
Source: miEAA, miRTarBase mature

microRNAs (7):
- mmu-miR-146a-5p
- mmu-miR-21a-5p
- mmu-miR-3108-5p
- mmu-miR-471-3p
- mmu-miR-488-3p
- mmu-miR-743a-3p
- mmu-miR-743b-3p

microRNA set: Rc3h1
